Organism: Arabidopsis thaliana
Source: Gene Ontology annotations
Aspect: molecular function
Evidence codes: IDA direct assay

Genes annotated directly (1):
- DND1 (Cyclic nucleotide-regulated ion channel family protein): enables, IDA PMID:11842144

GO term: intracellularly cAMP-activated cation channel activity
Enables the transmembrane transfer of a cation by a channel that opens when intracellular cAMP has been bound by the channel complex or one of its constituent parts.
Identifier: GO:0005222
Synonyms: intracellular 3',5' cAMP activated cation channel activity; intracellular 3',5'-cAMP activated cation channel activity; intracellular adenosine 3',5'-cyclophosphate activated cation channel activity; intracellular cAMP activated cation channel activity; intracellular cAMP-activated cation channel activity; intracellular cyclic AMP activated cation channel activity
Parent terms: is a intracellularly cyclic nucleotide-activated monoatomic cation channel activity
